Disease: autosomal recessive spastic paraplegia type 66
Species: Homo sapiens
Database: GenCC gene-disease validity submissions
Identifier: MONDO:0018418

Genes (1):
- ARSI (arylsulfatase family member I): supportive (autosomal recessive, Orphanet) PMID:24482476
